Organism: Sus scrofa
Source: Gene Ontology annotations
Aspect: biological process
Evidence codes: IEA electronic annotation

Genes annotated directly (1):
- SLC38A5 (solute carrier family 38 member 5): involved in, IEA

Further genes annotated to more specific terms (2):
SLC1A4, SLC7A8

GO term: L-alanine transmembrane transport
The directed movement of L-alanine across a membrane by means of some agent such as a transporter or a pore.
Identifier: GO:1904557
Parent terms: is a L-alanine transport; is a L-alpha-amino acid transmembrane transport
Child terms with annotated genes: L-alanine import across plasma membrane (2)
